microRNA: rno-miR-132-3p
Species: Rattus norvegicus
Database: miRDB v6.0
Method: targets predicted by MirTarget, scored from 50 to 100; a score above 80 is most likely real

Predicted targets, score 80 to 90 (50):
Psma2 Polr2j Melk Slc13a3 Zfyve1 Slc17a2 Lsm8 Sdr16c6 Recql4 Cbll1 Dhx37 Map3k3 Radx Setd5 Paqr3 Pde7a Lrrfip1 Plekhb1 C1h6orf120 Foxo3 Kdm5a Usp9x Chchd2l2 Pdp2 Bicd2
Tent4b Ptbp2 Tmem164 Nmnat2 Grhl2 Daam1 Nlk Pom121 Bnc2 Pdzrn4 Tmem168 Phf20l1 Vps13a Kcna6 Tmeff1 Hnrnph1 Pnn Klhl11 Phlda3 Twist1 Ehhadh Etnk1 Cdk13 Tfdp1 Nfatc2

Predicted targets, score 90 to 100 (22):
Degs1, Lemd3, Foxp2, Tut4, Calu, Tjap1, Timm9, Rras2, Mapk1, Mex3c, Dusp9, Klf7, Mycbp2, Chd1, Med28, Cyp2e1, Nova1, Exoc5, Sox5, Slc6a1, Phf12, Fam167a
